# nuclear protein quality control by the ubiquitin-proteasome system

Organism: Bos taurus
Source: Gene Ontology annotations
Aspect: biological process
Evidence codes: IEA electronic annotation; ISS sequence or structural similarity

A protein quality control pathway that results in the breakdown of misfolded, damaged or unassembled proteins via a mechanism in which the proteins are ubiquitinated, and then targeted to nuclear proteasomes for degradation.

Genes annotated directly (3):
- AKIRIN2 (akirin 2): acts upstream of positive effect, ISS
- CUL3 (cullin 3): involved in, IEA
- KLHL15 (kelch like family member 15): involved in, IEA

Identifier: GO:0071630
Synonyms: nucleus-associated proteasomal ubiquitin-dependent protein breakdown; nucleus-associated proteasomal ubiquitin-dependent protein catabolism; nucleus-associated proteasomal ubiquitin-dependent protein degradation; ubiquitin-dependent catabolism of misfolded proteins by nucleus-associated proteasome
Parent terms: is a protein quality control for misfolded or incompletely synthesized proteins; is a proteasome-mediated ubiquitin-dependent protein catabolic process; part of cellular response to misfolded protein
